Set: protein import into nucleus, translocation (GO:0000060)
Species: Drosophila melanogaster
Database: FlyEnrichr library GO Biological Process GeneRIF
Set type: genes linked to the term through PubMed papers that mention both

Genes (14):
- Kap-alpha1 (karyopherin alpha1)
- Rel (Relish)
- AGO3 (Argonaute 3)
- Lpin (Lipin)
- polo (polo)
- Tg (Transglutaminase)
- aub (aubergine)
- tim (timeless)
- yki (yorkie)
- sbr (small bristles)
- msk (moleskin)
- hpo (hippo)
- tor (torso)
- schlank (schlank)
